nuclear type mitochondrial complex I deficiency 23
Homo sapiens, Alliance of Genome Resources disease annotations

A nuclear type mitochondrial complex I deficiency that has material basis in homozygous or compound heterozygous mutation in the NDUFA12 gene on chromosome 12q22.

Identifier: DOID:0112087
Synonyms: MC1DN23
Parent terms: is a autosomal recessive disease; is a nuclear type mitochondrial complex I deficiency
Evidence codes: IAGP association of genotype and phenotype

Associated genes (1):
- NDUFA12 (NADH:ubiquinone oxidoreductase subunit A12): implicated, IAGP
